Therapeutic Target Database, preclinical target

Drugs by highest clinical status
Discontinued in Phase 2: WY-47766 (modulator)
Preclinical: SB 242784; Salicylihalamide A (inhibitor); FR167356 (inhibitor)
Investigative: Lobatamide A (inhibitor); Lobatamide C (inhibitor); Oximidine II (inhibitor); Lobatamide D (inhibitor); Lobatamide B (inhibitor); Oximidine I (inhibitor); Lobatamide F (inhibitor); Bafilomycin A1; BRD1240

Class: Acid anhydrides hydrolase
Synonyms: Vacuolar-ATPase; Vacuolar ATPase; V-ATPase
Target: Vacuolar-type proton ATPase (v-ATPase)
